Organism: Mus musculus
Source: Alliance of Genome Resources curated wild-type expression
Aspect: anatomical structure

Genes expressed here (24):
- Acta2 (actin alpha 2, smooth muscle, aorta): (TS25, immunohistochemistry) PMID:21948713; (TS28, immunohistochemistry) PMID:21948713; 1 more
- Acvrl1 (activin A receptor, type II-like 1): (TS23, knock-in reporter) PMID:12970115
- Adamts9 (ADAM metallopeptidase with thrombospondin type 1 motif 9): (TS23, RNA in situ) PMID:15939373
- Bmx (BMX non-receptor tyrosine kinase): (TS20, RNA in situ) PMID:9323053
- Carmn (cardiac mesoderm enhancer-associated non-coding RNA): (TS24, knock-in reporter) PMID:34694145; (TS21, knock-in reporter) PMID:34694145
- Ccn2 (cellular communication network factor 2): (TS23, RNA in situ) PMID:21267068
- Cspg4 (chondroitin sulfate proteoglycan 4): (TS28, immunohistochemistry) PMID:26543095
- Dll1 (delta like canonical Notch ligand 1): (TS23, knock-in reporter) PMID:10473134
- Edn1 (endothelin 1): (TS15, RNA in situ) PMID:8575440
- Foxo1 (forkhead box O1): (TS24, knock-in reporter) PMID:21397048
- Fzd2 (frizzled class receptor 2): (TS20, RNA in situ) PMID:11303904
- Glmn (glomulin, FKBP associated protein): (TS24, RNA in situ) PMID:15053987
- Isl1 (ISL1 transcription factor, LIM/homeodomain): (TS21, knock-in reporter) PMID:23906961; (TS19, knock-in reporter) PMID:23906961
- Kit (Kit proto-oncogene receptor tyrosine kinase): (TS17, immunohistochemistry) PMID:27389484
- Pecam1 (platelet/endothelial cell adhesion molecule 1): (TS17, immunohistochemistry) PMID:27389484; (TS22, immunohistochemistry) PMID:20713964; 1 more
- Pxdn (peroxidasin): (TS28, immunohistochemistry) PMID:18929642
- Runx1 (runt related transcription factor 1): (TS17, immunohistochemistry) PMID:27389484
- Sost (sclerostin): (TS27, knock-in reporter) PMID:23994639
- Speg (SPEG complex locus): (TS26, knock-in reporter) PMID:19118250
- Synpo2l (synaptopodin 2-like): (TS28, immunohistochemistry) PMID:21948713
- Th (tyrosine hydroxylase): (TS23, immunohistochemistry) PMID:22689348; (TS24, RNA in situ) PMID:14627719
- Tubb3 (tubulin, beta 3 class III): (TS24, immunohistochemistry) PMID:12074562; (TS21, immunohistochemistry) PMID:18177855; 1 more
- Uchl1 (ubiquitin carboxy-terminal hydrolase L1): (TS24, immunohistochemistry) PMID:12074562
- Vegfb (vascular endothelial growth factor B): (TS23, immunohistochemistry) PMID:10340753; (TS20, immunohistochemistry) PMID:10340753; 1 more

Further genes annotated to more specific terms (30):
- Acvr1 (activin A receptor, type 1)
- Aebp1 (AE binding protein 1)
- Ccm2 (cerebral cavernous malformation 2)
- Chga (chromogranin A)
- Dll4 (delta like canonical Notch ligand 4)
- E2f1 (E2F transcription factor 1)
- Ece1 (endothelin converting enzyme 1)
- Edn3 (endothelin 3)
- Efna1 (ephrin A1)
- Efnb2 (ephrin B2)
- Epas1 (endothelial PAS domain protein 1)
- Ephb4 (Eph receptor B4)
- Fgf14 (fibroblast growth factor 14)
- Fgfr2 (fibroblast growth factor receptor 2)
- Frs2 (fibroblast growth factor receptor substrate 2)
- Hmx1 (H6 homeobox 1)
- Inhba (inhibin beta-A)
- Krit1 (KRIT1, ankyrin repeat containing)
- Mmp17 (matrix metallopeptidase 17)
- Myh11 (myosin, heavy polypeptide 11, smooth muscle)
- Nkx3-1 (NK3 homeobox 1)
- Notch1 (notch 1)
- Notch3 (notch 3)
- Notch4 (notch 4)
- Npr3 (natriuretic peptide receptor 3)
- Npy (neuropeptide Y)
- Pdcd10 (programmed cell death 10)
- Tbx1 (T-box 1)
- Tgfb1 (transforming growth factor, beta 1)
- Tmem100 (transmembrane protein 100)

Structure: carotid artery
Identifier: EMAPA:18609
Parent terms: is a artery
Child terms with annotated genes: internal carotid artery (27); common carotid artery (10); external carotid artery (4); carotid body (7)
